Relations of Homo sapiens RPL9 in curated interaction databases, through Pathway Commons

RPL9 interacts with AAR2 (BioGRID) [PMID 28515276]; ACE2 (BioGRID) [PMID 36057605]; AGR2 (BioGRID) [PMID 30575818]; AHSA1 (BioGRID) [PMID 26693507]; ANKRD55 (BioGRID) [PMID 31620119]; ANLN (BioGRID) [PMID 31586073]; ARAP1 (BioGRID) [PMID 35831314]; ARF1 (BioGRID) [PMID 35844135]; ARF4 (BioGRID) [PMID 35844135]; ARIH2 (BioGRID) [PMID 31253590]; ARL10 (BioGRID) [PMID 35844135]; ARL15 (IntAct) [PMID 16169070]; ARL8B (BioGRID) [PMID 35844135]; ATF1 (BioGRID) [PMID 25192599]; ATG13 (BioGRID) [PMID 35271311]; ATG4B (BioGRID) [PMID 35271311]; AURKB (BioGRID) [PMID 31586073]; BACH2 (IntAct/BioGRID) [PMID 32296183]; BAG1 (BioGRID) [PMID 34428256]; BAP1 (BioGRID) [PMID 35446349]; BICDL2 (IntAct/BioGRID) [PMID 32296183]; BIRC3 (BioGRID) [PMID 30948266]; BMI1 (IntAct) [PMID 34316702]; BMP4 (BioGRID) [PMID 27684187]; BRCA1 (BioGRID) [PMID 26831064].
RPL9 interacts with BRD4 (BioGRID) [PMID 31239290]; BTF3 (BioGRID) [PMID 33644029]; CALCOCO2 (IntAct/BioGRID) [PMID 25416956]; CAND1 (IntAct/BioGRID) [PMID 21145461]; CAPRIN1 (BioGRID) [PMID 35271311]; CAPZB (BioGRID) [PMID 35271311]; CBY2 (IntAct/BioGRID) [PMID 25416956]; CCDC184 (IntAct/BioGRID) [PMID 25416956, 32296183]; CCDC8 (BioGRID) [PMID 24711643]; CCNF (BioGRID) [PMID 33729478]; CDC34 (BioGRID) [PMID 29564676]; CDC5L (BioGRID) [PMID 26344197]; CENPQ (IntAct/BioGRID) [PMID 26496610]; CEP63 (IntAct) [PMID 35709258]; CEP76 (IntAct/BioGRID) [PMID 25416956, 28514442, 32296183, 33961781]; CFTR (IntAct) [PMID 29924966, 36012204]; CHD3 (BioGRID) [PMID 28977666]; CHD4 (BioGRID) [PMID 28977666]; CHMP4C (BioGRID) [PMID 31586073]; CIAO1 (BioGRID) [PMID 37689310]; CIT (BioGRID) [PMID 31586073]; CLUH (BioGRID) [PMID 35831314]; CMTR1 (BioGRID) [PMID 30320910]; COIL (BioGRID) [PMID 34079125]; COL11A2 (IntAct/BioGRID) [PMID 30021884].
RPL9 interacts with COP1 (BioGRID) [PMID 37689310]; COPS5 (IntAct/BioGRID) [PMID 21145461]; CORO1B (BioGRID) [PMID 35831314]; CPSF7 (BioGRID) [PMID 35831314]; CTBP1 (IntAct) [PMID 31041561]; CTCF (BioGRID) [PMID 35271311]; CTNNA3 (IntAct) [PMID 32296183]; CTNNB1 (BioGRID) [PMID 27684187]; CTTN (IntAct/BioGRID) [PMID 32296183]; CUL1 (IntAct/BioGRID) [PMID 21145461]; CUL2 (IntAct/BioGRID) [PMID 21145461]; CUL3 (IntAct/BioGRID) [PMID 21145461, 35563538]; CUL4B (IntAct/BioGRID) [PMID 21145461]; CUL7 (BioGRID) [PMID 24711643]; CYLD (BioGRID) [PMID 27591049]; DCAF12 (BioGRID) [PMID 37689310]; DCUN1D1 (IntAct/BioGRID) [PMID 21145461]; DDRGK1 (BioGRID) [PMID 32807901]; DDX18 (BioGRID) [PMID 26344197]; DDX21 (BioGRID) [PMID 33961781]; DDX27 (BioGRID) [PMID 26344197]; DHPS (IntAct/BioGRID/HPRD) [PMID 16189514, 25416956, 28514442, 32296183, 33961781]; DHX9 (BioGRID) [PMID 22939629]; DNAJC1 (BioGRID) [PMID 33957083]; DNAJC2 (BioGRID) [PMID 33957083].
RPL9 interacts with DNAJC25 (BioGRID) [PMID 33957083]; DOT1L (BioGRID) [PMID 35850772]; DRAP1 (IntAct/BioGRID) [PMID 32296183]; DRG1 (BioGRID) [PMID 35271311]; DUX4 (IntAct/BioGRID) [PMID 26816005]; ECT2 (BioGRID) [PMID 31586073]; EED (IntAct/BioGRID) [PMID 24457600, 26496610]; EEF1A1 (BioGRID) [PMID 22939629]; EEFSEC (BioGRID) [PMID 26344197]; EFTUD2 (BioGRID) [PMID 28515276]; EIF2S3 (BioGRID) [PMID 35271311]; EIF4B (BioGRID) [PMID 29228324]; EIF6 (BioGRID) [PMID 22939629, 26344197]; EMC4 (BioGRID) [PMID 27342126]; EMC9 (BioGRID) [PMID 35271311]; ENY2 (BioGRID) [PMID 35271311]; ESR1 (IntAct/BioGRID) [PMID 20348541, 21182205]; EXOSC1 (IntAct/BioGRID) [PMID 26496610]; EZH2 (BioGRID) [PMID 36517590]; FAM9B (IntAct/BioGRID) [PMID 25416956]; FANCD2 (BioGRID) [PMID 31180492]; FAU (IntAct) [PMID 25901680, 29143818]; FBL (BioGRID) [PMID 26344197]; FBXW7 (BioGRID) [PMID 33658012]; FGF11 (BioGRID) [PMID 28027390].
RPL9 interacts with FN1 (BioGRID) [PMID 19738201]; FTSJ3 (BioGRID) [PMID 26344197]; FUS (BioGRID) [PMID 25192599]; FZR1 (BioGRID) [PMID 33306668]; G3BP2 (BioGRID) [PMID 35271311]; GABARAP (IntAct) [PMID 20562859]; GABARAPL1 (IntAct) [PMID 20562859]; GABARAPL2 (IntAct) [PMID 20562859]; GNB2 (BioGRID) [PMID 37689310]; GRWD1 (BioGRID) [PMID 29991511]; GSPT1 (BioGRID) [PMID 35271311]; H1-4 (BioGRID) [PMID 33961781]; HDAC4 (BioGRID) [PMID 27684187]; HDAC5 (BioGRID) [PMID 21081666]; HDAC6 (BioGRID) [PMID 35676659]; HEXIM1 (BioGRID) [PMID 29845934]; HEY1 (BioGRID) [PMID 27129302]; HMBOX1 (IntAct/BioGRID) [PMID 25416956, 32296183]; HNRNPU (IntAct/BioGRID) [PMID 26496610]; HOMEZ (IntAct/BioGRID) [PMID 25416956, 32296183]; HSPA1A (BioGRID) [PMID 32687490]; HSPA1B (BioGRID) [PMID 32687490]; HSPA7 (BioGRID) [PMID 32687490]; ICAM1 (BioGRID) [PMID 23463506]; IFI30 (BioGRID) [PMID 35831314].
RPL9 interacts with IGSF8 (BioGRID) [PMID 23463506]; ILF2 (BioGRID) [PMID 22939629]; ILF3 (BioGRID) [PMID 22939629, 35271311]; INS (BioGRID) [PMID 32457219]; ITFG1 (BioGRID) [PMID 25437307]; ITGA4 (BioGRID) [PMID 22623428]; JUN (IntAct) [PMID 25609649]; KATNB1 (BioGRID) [PMID 37689310]; KIF14 (BioGRID) [PMID 31586073]; KIF20A (BioGRID) [PMID 31586073]; KIF23 (BioGRID) [PMID 31586073]; KIF2C (IntAct/BioGRID) [PMID 26496610]; KXD1 (IntAct/BioGRID) [PMID 25416956]; LARP7 (BioGRID) [PMID 29845934]; LGALS9 (BioGRID) [PMID 31995728]; LIG1 (BioGRID) [PMID 35831314]; LIN28A (IntAct/BioGRID) [PMID 33961781, 34816099]; LRRC59 (BioGRID) [PMID 32788342]; LRRK2 (IntAct) [PMID 24725412, 31046837]; MAFB (BioGRID) [PMID 31822558]; MAGEB2 (BioGRID) [PMID 33961781]; MAP3K14 (IntAct/BioGRID) [PMID 14743216, 31980649]; MAPT (IntAct) [PMID 26269332, 35063084]; MAX (BIND) [PMID 12808131]; MCM2 (BioGRID) [PMID 25963833].
RPL9 interacts with MEN1 (BioGRID) [PMID 35850772]; MEPCE (BioGRID) [PMID 29845934]; METAP2 (BioGRID) [PMID 35271311]; METTL14 (IntAct/BioGRID) [PMID 29507755]; MKI67 (IntAct/BioGRID) [PMID 26949251]; MOCS2 (IntAct/HPRD) [PMID 16169070]; MOV10 (BioGRID) [PMID 22939629]; MRPL16 (BioGRID) [PMID 26344197]; MRPL22 (BioGRID) [PMID 26344197]; MRPS10 (BioGRID) [PMID 22939629]; MRPS11 (BioGRID) [PMID 22939629]; MTUS2 (IntAct/BioGRID) [PMID 25416956]; MYC (BIND/BioGRID) [PMID 12808131, 29467282, 35013218, 36424410]; MYCN (BioGRID) [PMID 35013218]; NAA40 (BioGRID) [PMID 33916271]; NAP1L1 (BioGRID) [PMID 22939629]; NCAPH (BioGRID) [PMID 35271311]; NCL (BioGRID) [PMID 22939629, 27049334]; NDN (BioGRID) [PMID 32529326]; NEDD8 (IntAct) [PMID 18274552]; NEIL1 (BioGRID) [PMID 33961781]; NFX1 (BioGRID) [PMID 31059266]; NLE1 (BioGRID) [PMID 37689310]; NLRP7 (BioGRID) [PMID 33838681]; NOP56 (BioGRID) [PMID 12777385].
RPL9 interacts with NPM1 (IntAct/BioGRID) [PMID 26496610]; NPM3 (BioGRID) [PMID 33961781]; NR2C2 (BioGRID) [PMID 30463901]; NTRK1 (BioGRID) [PMID 25921289]; NUDCD2 (BioGRID) [PMID 32665550]; OGT (BioGRID) [PMID 32994395]; PA2G4 (IntAct) [PMID 33479117]; PAK4 (IntAct) [PMID 29100370]; PAN2 (BioGRID) [PMID 23398456]; PCBP1 (BioGRID) [PMID 27684187]; PCDH7 (BioGRID) [PMID 36762613]; PDZD8 (BioGRID) [PMID 35271311]; PHB1 (BioGRID) [PMID 27025967]; PHKA1 (BioGRID) [PMID 22939629]; PIH1D1 (BioGRID) [PMID 28515276]; PINK1 (BioGRID) [PMID 31300519]; PLEKHA4 (BioGRID) [PMID 31091453]; PLRG1 (BioGRID) [PMID 22939629]; PNMA2 (IntAct/BioGRID) [PMID 25416956, 32296183]; PNMA8A (BioGRID) [PMID 33961781]; POLR1A (BioGRID) [PMID 26344197]; POLR1B (BioGRID) [PMID 26344197]; PPARG (BioGRID) [PMID 30699358]; PPIE (BioGRID) [PMID 27684187]; PPP1CC (BioGRID) [PMID 30344098].
RPL9 interacts with PPP1R27 (IntAct/BioGRID) [PMID 32296183]; PPT1 (BioGRID) [PMID 26217791]; PRC1 (BioGRID) [PMID 31586073]; PRKN (BioGRID) [PMID 32929329, 35256949, 35509820]; PRKRA (BioGRID) [PMID 33961781]; PRNP (BioGRID) [PMID 36543142]; PRPF8 (BioGRID) [PMID 28515276]; PSAP (BioGRID) [PMID 35831314]; PSPC1 (BioGRID) [PMID 35271311]; PSTPIP1 (IntAct/BioGRID) [PMID 32296183]; PTBP3 (IntAct) [PMID 22575643]; PXN (BIND) [PMID 15163412]; PYHIN1 (BioGRID) [PMID 28077445]; QKI (BioGRID) [PMID 34133714]; RACK1 (IntAct/BioGRID) [PMID 25901680, 29143818, 35271311]; RALY (IntAct/BioGRID) [PMID 32296183]; RARA (BioGRID) [PMID 26496610]; RBM34 (BioGRID) [PMID 26344197]; RBM39 (BioGRID) [PMID 28302793, 35271311]; RBM42 (BioGRID) [PMID 35271311]; RBM8A (BioGRID) [PMID 35271311]; RC3H1 (BioGRID) [PMID 26170170]; RCHY1 (BioGRID) [PMID 34091597]; RECQL4 (BioGRID) [PMID 29229926]; REST (BioGRID) [PMID 27976729].
RPL9 interacts with RHOT2 (BioGRID) [PMID 22939629]; RIN3 (IntAct/BioGRID) [PMID 32552912]; RNF113A (BioGRID) [PMID 35819319]; RNF2 (BioGRID) [PMID 24457600]; RPA1 (BioGRID) [PMID 24332808]; RPA2 (BioGRID) [PMID 24332808]; RPA3 (BioGRID) [PMID 24332808]; RPL10 (IntAct/BioGRID) [PMID 22939629, 26344197, 26496610]; RPL10A (IntAct/BioGRID) [PMID 22939629, 25901680, 26344197, 29143818]; RPL10L (IntAct/BioGRID) [PMID 22939629, 25901680, 29143818, 33479117]; RPL11 (IntAct/BioGRID) [PMID 22939629, 25901680, 26344197, 29143818, 33479117, 35271311 and 1 more]; RPL12 (BioGRID) [PMID 22939629, 26344197, 35831314]; RPL13 (IntAct/BioGRID) [PMID 25901680, 26344197, 29143818, 33479117, 33961781, 35831314]; RPL13A (IntAct/BioGRID) [PMID 25901680, 26344197, 29143818, 33479117, 33961781]; RPL14 (IntAct/BioGRID) [PMID 22939629, 25901680, 26344197, 29143818, 33479117]; RPL15 (IntAct/BioGRID) [PMID 22939629, 25901680, 26344197, 29143818, 33479117]; RPL17 (IntAct/BioGRID) [PMID 22939629, 25901680, 26344197, 29143818, 33479117, 35831314]; RPL18 (IntAct/BioGRID) [PMID 22939629, 25901680, 26344197, 29143818, 33479117]; RPL18A (IntAct/BioGRID) [PMID 22939629, 25901680, 26344197, 29143818, 33479117]; RPL19 (IntAct/BioGRID) [PMID 22939629, 25901680, 26344197, 29143818, 33479117, 35271311]; RPL21 (IntAct/BioGRID) [PMID 22939629, 25901680, 26344197, 29143818, 33479117]; RPL22 (IntAct/BioGRID) [PMID 25901680, 26344197, 29143818, 33479117]; RPL23 (IntAct/BioGRID) [PMID 22939629, 25901680, 26344197, 29143818, 35831314]; RPL23A (IntAct/BioGRID) [PMID 22939629, 25901680, 26344197, 29143818, 33479117]; RPL24 (IntAct/BioGRID) [PMID 22939629, 25901680, 26344197, 29143818, 33479117, 35831314].
RPL9 interacts with RPL26 (IntAct) [PMID 25901680, 29143818, 33479117]; RPL26L1 (IntAct/BioGRID) [PMID 28514442]; RPL27 (IntAct/BioGRID) [PMID 22939629, 25901680, 26344197, 29143818, 33479117]; RPL27A (IntAct/BioGRID) [PMID 25901680, 26344197, 29143818, 33479117]; RPL28 (IntAct/BioGRID) [PMID 25901680, 29143818, 33479117, 33961781]; RPL29 (IntAct/BioGRID) [PMID 22939629, 25901680, 26344197, 29143818, 33479117, 35831314]; RPL3 (IntAct/BioGRID) [PMID 22939629, 25901680, 26344197, 29143818, 30021884, 33479117 and 1 more]; RPL30 (IntAct/BioGRID) [PMID 25901680, 26344197, 29143818, 33479117, 35831314]; RPL31 (IntAct/BioGRID) [PMID 22939629, 25901680, 26344197, 29143818, 35831314]; RPL32 (IntAct/BioGRID) [PMID 22939629, 25901680, 26344197, 29143818, 33479117]; RPL34 (IntAct/BioGRID) [PMID 25901680, 26344197, 29143818, 33479117]; RPL35 (IntAct/BioGRID) [PMID 25901680, 26344197, 29143818, 33479117]; RPL35A (IntAct/BioGRID) [PMID 25901680, 26344197, 29143818, 33479117]; RPL36 (IntAct/BioGRID) [PMID 25901680, 26344197, 29143818, 33479117, 33961781]; RPL36A (IntAct) [PMID 25901680, 29143818, 33479117]; RPL37 (IntAct/BioGRID) [PMID 25901680, 29143818, 33479117, 35831314]; RPL37A (IntAct/BioGRID) [PMID 22939629, 25901680, 26344197, 29143818, 33479117]; RPL38 (IntAct/BioGRID) [PMID 25901680, 26344197, 29143818, 33479117]; RPL39 (IntAct/BioGRID) [PMID 25901680, 26344197, 29143818, 33479117]; RPL3L (BioGRID) [PMID 26344197]; RPL4 (IntAct/BioGRID) [PMID 22939629, 25901680, 26344197, 29143818, 33479117, 35271311 and 1 more]; RPL41 (IntAct) [PMID 25901680, 29143818]; RPL5 (IntAct/BioGRID) [PMID 22939629, 25901680, 26344197, 29143818, 33479117, 35271311 and 1 more]; RPL6 (IntAct/BioGRID) [PMID 22939629, 25901680, 26344197, 29143818, 33479117, 35831314]; RPL7 (IntAct/BioGRID) [PMID 22939629, 25901680, 26344197, 29143818, 33479117].
RPL9 interacts with RPL7A (IntAct/BioGRID) [PMID 22939629, 25901680, 26344197, 29143818, 33479117, 33961781 and 1 more]; RPL8 (IntAct/BioGRID) [PMID 22939629, 25901680, 26344197, 29143818, 33479117]; RPLP0 (BioGRID) [PMID 22939629, 26344197, 33961781]; RPLP0P6 (BioGRID) [PMID 22939629]; RPLP1 (BioGRID) [PMID 26344197]; RPLP2 (BioGRID) [PMID 26344197]; RPS10 (IntAct/BioGRID) [PMID 22939629, 25901680, 26344197, 29143818]; RPS11 (IntAct/BioGRID) [PMID 22939629, 25901680, 26344197, 29143818]; RPS12 (IntAct/BioGRID) [PMID 22939629, 26344197, 29143818]; RPS13 (IntAct/BioGRID) [PMID 22939629, 25901680, 26344197, 29143818]; RPS14 (IntAct/BioGRID) [PMID 22939629, 25901680, 26344197, 29143818]; RPS15 (IntAct/BioGRID) [PMID 22939629, 25901680, 29143818]; RPS15A (IntAct/BioGRID) [PMID 22939629, 25901680, 26344197, 29143818]; RPS16 (IntAct/BioGRID) [PMID 22939629, 25901680, 26344197, 29143818, 35271311]; RPS17 (IntAct/BioGRID) [PMID 22939629, 25901680, 29143818]; RPS18 (IntAct/BioGRID) [PMID 25901680, 26344197, 29143818]; RPS19 (IntAct/BioGRID) [PMID 22939629, 25901680, 26344197, 29143818]; RPS2 (IntAct/BioGRID) [PMID 22939629, 25901680, 26344197, 29143818]; RPS20 (IntAct/BioGRID) [PMID 22939629, 25901680, 26344197, 29143818]; RPS21 (IntAct/BioGRID) [PMID 22939629, 25901680, 29143818]; RPS23 (IntAct/BioGRID) [PMID 22939629, 25901680, 26344197, 29143818]; RPS24 (IntAct/BioGRID) [PMID 22939629, 25901680, 29143818]; RPS25 (IntAct/BioGRID) [PMID 25901680, 26344197, 29143818]; RPS26 (IntAct/BioGRID) [PMID 22939629, 25901680, 26344197, 29143818]; RPS27 (IntAct/BioGRID) [PMID 25901680, 26344197, 29143818].
RPL9 interacts with RPS27A (IntAct/BioGRID) [PMID 22939629, 25901680, 29143818]; RPS27L (BioGRID) [PMID 22939629]; RPS28 (IntAct/BioGRID) [PMID 22939629, 25901680, 29143818]; RPS29 (IntAct/BioGRID) [PMID 25901680, 26344197, 29143818]; RPS3 (IntAct/BioGRID) [PMID 16169070, 22939629, 25901680, 26344197, 29143818]; RPS3A (IntAct/BioGRID) [PMID 22939629, 25901680, 26344197, 29143818]; RPS4X (IntAct/BioGRID) [PMID 22939629, 25901680, 26344197, 29143818]; RPS5 (IntAct/BioGRID) [PMID 22939629, 25901680, 26344197, 29143818]; RPS6 (IntAct/BioGRID) [PMID 22939629, 25901680, 26344197, 29143818]; RPS6KB2 (BioGRID) [PMID 30320934]; RPS7 (IntAct/BioGRID) [PMID 25901680, 26344197, 29143818]; RPS8 (IntAct/BioGRID) [PMID 22939629, 25901680, 26344197, 29143818]; RPS9 (IntAct/BioGRID) [PMID 25901680, 26344197, 29143818]; RPSA (IntAct/BioGRID) [PMID 22939629, 25901680, 26344197, 29143818]; RRP1B (IntAct) [PMID 20926688]; RRP7A (BioGRID) [PMID 26344197]; RRS1 (IntAct/BioGRID) [PMID 28514442]; RUFY1 (BioGRID) [PMID 36282215]; RUVBL2 (BioGRID) [PMID 35831314]; SAR1A (BioGRID) [PMID 35844135]; SEC61B (BioGRID) [PMID 35271311]; SIRT1 (BioGRID) [PMID 33961781]; SIRT6 (BioGRID) [PMID 34244565]; SIRT7 (BioGRID) [PMID 22586326]; SLC25A1 (BioGRID) [PMID 26344197].
RPL9 interacts with SLC25A5 (BioGRID) [PMID 22939629]; SMAD2 (IntAct) [PMID 20195357]; SMU1 (BioGRID) [PMID 37689310]; SNAI1 (BioGRID) [PMID 29331416]; SNRNP40 (BioGRID) [PMID 37689310]; SNRNP70 (BioGRID) [PMID 29802200]; SNRPF (IntAct/BioGRID) [PMID 32296183]; SORBS2 (BioGRID/HPRD) [PMID 16169070]; SPRTN (BioGRID) [PMID 33567341]; SREK1IP1 (IntAct/BioGRID) [PMID 32296183]; SRP19 (BioGRID) [PMID 35271311]; SRP68 (BioGRID) [PMID 35271311]; SRP72 (BioGRID) [PMID 35271311]; SRP9 (BioGRID) [PMID 35271311]; SRSF3 (IntAct/BioGRID) [PMID 26344197, 32296183]; STAC3 (IntAct/BioGRID) [PMID 32296183]; STAU1 (BioGRID) [PMID 23125841, 36232890]; STIP1 (BioGRID) [PMID 33239621]; SUPT5H (BioGRID) [PMID 34133714]; TAF1 (BIND) [PMID 12808131]; TAGLN (IntAct) [PMID 32774160]; TARDBP (BioGRID) [PMID 20020773]; TGFB1 (BioGRID) [PMID 27684187]; TIFA (IntAct/BioGRID) [PMID 25416956, 32296183]; TIPARP (BioGRID) [PMID 35439318].
RPL9 interacts with TMPO (BioGRID) [PMID 28902428]; TNF (BioGRID) [PMID 27545878]; TNFAIP8L1 (IntAct/BioGRID) [PMID 32296183]; TOP2A (BioGRID) [PMID 35271311]; TPT1 (IntAct/BioGRID) [PMID 27607350, 35271311]; TRIM14 (BioGRID) [PMID 29053956]; TRIM25 (BioGRID) [PMID 29117863]; TRIM28 (BioGRID) [PMID 29955894]; TRIM31 (BioGRID) [PMID 34650049]; TRIM37 (IntAct/BioGRID) [PMID 25416956, 33194618]; TRIM67 (BioGRID) [PMID 36215168]; TUFM (BioGRID) [PMID 22939629]; TXN2 (BioGRID) [PMID 22939629]; UBA52 (IntAct) [PMID 25901680, 29143818, 33479117]; UBALD1 (IntAct/HPRD) [PMID 16169070]; UBC (BioGRID) [PMID 16196087]; UBL4A (BioGRID) [PMID 23246001]; UFL1 (BioGRID) [PMID 32807901]; UGT2A1 (HPRD) [PMID 16169070]; UQCRB (BioGRID) [PMID 22939629]; USO1 (BioGRID) [PMID 32296183]; VASN (BioGRID) [PMID 22939629]; VCAM1 (IntAct/BioGRID) [PMID 19738201, 22623428]; VCP (IntAct/BioGRID) [PMID 25416956, 32296183, 35562734]; VIRMA (BioGRID) [PMID 29507755].
RPL9 interacts with VRK1 (BioGRID) [PMID 28927264]; WDR5 (BioGRID) [PMID 33022573, 37689310]; WWP2 (BioGRID) [PMID 31048545]; YAP1 (BioGRID) [PMID 25796446]; ZBTB14 (IntAct/BioGRID) [PMID 25416956]; ZBTB7B (IntAct/BioGRID) [PMID 25416956]; ZBTB8A (IntAct/BioGRID) [PMID 21516116, 25416956, 32296183]; ZC3H18 (IntAct/BioGRID) [PMID 29298432]; ZRANB1 (BioGRID) [PMID 35944360].
RPL9 is in a complex with ACTA2 (CORUM) [PMID 12777385]; ACTG2 (CORUM) [PMID 12777385]; BRIX1 (CORUM) [PMID 12777385]; DDX21 (CORUM) [PMID 12777385]; DHX9 (CORUM) [PMID 12777385]; EBNA1BP2 (CORUM) [PMID 12777385]; EEF1A1 (CORUM) [PMID 12777385]; EEF2 (CORUM) [PMID 12777385]; FAU (CORUM) [PMID 14681386]; FBL (CORUM) [PMID 12777385]; GNL3 (CORUM) [PMID 12777385]; H1-10 (CORUM) [PMID 12777385]; H1-3 (CORUM) [PMID 12777385]; H2BC14 (CORUM) [PMID 12777385]; HNRNPA1 (CORUM) [PMID 12777385]; HNRNPM (CORUM) [PMID 12777385]; HNRNPU (CORUM) [PMID 12777385]; IGF2BP1 (CORUM) [PMID 12777385]; ILF2 (CORUM) [PMID 12777385]; ILF3 (CORUM) [PMID 12777385]; LUC7L2 (CORUM) [PMID 12777385]; LYAR (CORUM) [PMID 12777385]; MYBBP1A (CORUM) [PMID 12777385]; NAP1L1 (CORUM) [PMID 12777385]; NCL (CORUM) [PMID 12777385].
RPL9 is in a complex with NOLC1 (CORUM) [PMID 12777385]; NOP56 (CORUM) [PMID 12777385]; NOP58 (CORUM) [PMID 12777385]; NPM1 (CORUM) [PMID 12777385]; PWP1 (CORUM) [PMID 12777385]; RBM28 (CORUM) [PMID 12777385]; RNA28S5 (IntAct) [PMID 14681455, 25901680, 26684695, 30075139, 34081545, 36517592]; RNA5-8S5 (IntAct) [PMID 14681455, 25901680, 26684695, 30075139, 34081545, 36517592]; RNA5S17 (IntAct) [PMID 14681455, 25901680, 26684695, 30075139, 34081545, 36517592]; RPL10 (IntAct/CORUM) [PMID 12777385, 14681386, 14681455, 25901680, 26684695, 30075139 and 2 more]; RPL10A (IntAct/CORUM) [PMID 12777385, 14681386, 14681455, 25901680, 26684695, 30075139 and 2 more]; RPL10L (IntAct) [PMID 14681455, 25901680, 30075139]; RPL11 (IntAct/CORUM) [PMID 12777385, 14681386, 14681455, 25901680, 26684695, 30075139 and 2 more]; RPL12 (IntAct/CORUM) [PMID 12777385, 14681386, 14681455, 25901680, 26684695, 30075139 and 2 more]; RPL13 (IntAct/CORUM) [PMID 12777385, 14681386, 14681455, 25901680, 26684695, 30075139 and 2 more]; RPL13A (IntAct/CORUM) [PMID 12777385, 14681386, 14681455, 25901680, 26684695, 30075139 and 2 more]; RPL14 (IntAct/CORUM) [PMID 12777385, 14681386, 14681455, 25901680, 26684695, 30075139 and 2 more]; RPL15 (IntAct/CORUM) [PMID 12777385, 14681386, 14681455, 25901680, 26684695, 30075139 and 2 more]; RPL17 (IntAct/CORUM) [PMID 12777385, 14681386, 14681455, 25901680, 26684695, 30075139 and 2 more]; RPL18 (IntAct/CORUM) [PMID 12777385, 14681386, 14681455, 25901680, 26684695, 30075139 and 2 more]; RPL18A (IntAct/CORUM) [PMID 12777385, 14681386, 14681455, 25901680, 26684695, 30075139 and 2 more]; RPL19 (IntAct/CORUM) [PMID 12777385, 14681386, 14681455, 25901680, 26684695, 30075139 and 2 more]; RPL21 (IntAct/CORUM) [PMID 12777385, 14681386, 14681455, 25901680, 26684695, 30075139 and 2 more]; RPL22 (CORUM) [PMID 12777385, 14681386]; RPL23 (IntAct/CORUM) [PMID 12777385, 14681386, 14681455, 25901680, 26684695, 30075139 and 2 more].
RPL9 is in a complex with RPL23A (IntAct/CORUM) [PMID 12777385, 14681386, 14681455, 25901680, 26684695, 30075139 and 2 more]; RPL24 (IntAct/CORUM) [PMID 12777385, 14681386, 14681455, 25901680, 26684695, 30075139 and 2 more]; RPL26 (CORUM) [PMID 12777385, 14681386]; RPL27 (IntAct/CORUM) [PMID 12777385, 14681386, 14681455, 25901680, 26684695, 30075139 and 2 more]; RPL27A (IntAct/CORUM) [PMID 12777385, 14681386, 14681455, 25901680, 26684695, 30075139 and 2 more]; RPL28 (IntAct/CORUM) [PMID 12777385, 14681386, 14681455, 25901680, 26684695, 30075139 and 2 more]; RPL29 (IntAct/CORUM) [PMID 12777385, 14681386, 14681455, 25901680, 26684695, 30075139 and 2 more]; RPL3 (IntAct/CORUM) [PMID 12777385, 14681386, 14681455, 25901680, 30075139]; RPL30 (IntAct/CORUM) [PMID 12777385, 14681386, 14681455, 25901680, 26684695, 30075139 and 2 more]; RPL31 (IntAct/CORUM) [PMID 12777385, 14681386, 14681455, 25901680, 26684695, 30075139 and 2 more]; RPL32 (IntAct/CORUM) [PMID 12777385, 14681386, 14681455, 25901680, 26684695, 30075139 and 2 more]; RPL34 (IntAct/CORUM) [PMID 14681386, 14681455, 25901680, 26684695, 30075139, 34081545 and 1 more]; RPL35 (IntAct/CORUM) [PMID 12777385, 14681386, 14681455, 25901680, 26684695, 30075139 and 2 more]; RPL35A (IntAct/CORUM) [PMID 12777385, 14681386, 14681455, 25901680, 26684695, 30075139 and 2 more]; RPL36 (IntAct/CORUM) [PMID 12777385, 14681386, 14681455, 25901680, 26684695, 30075139 and 2 more]; RPL36A (IntAct/CORUM) [PMID 12777385, 14681386, 14681455, 25901680, 26684695, 30075139 and 2 more]; RPL37 (IntAct/CORUM) [PMID 14681386, 14681455, 25901680, 26684695, 30075139, 34081545 and 1 more]; RPL37A (IntAct/CORUM) [PMID 12777385, 14681386, 14681455, 25901680, 26684695, 30075139 and 2 more]; RPL38 (IntAct/CORUM) [PMID 14681386, 14681455, 25901680, 26684695, 30075139, 34081545 and 1 more]; RPL39 (IntAct/CORUM) [PMID 12777385, 14681386, 14681455, 25901680, 26684695, 30075139 and 2 more]; RPL39L (IntAct) [PMID 14681455, 25901680, 30075139]; RPL3L (IntAct) [PMID 14681455, 25901680, 26684695, 30075139, 34081545, 36517592]; RPL4 (IntAct/CORUM) [PMID 12777385, 14681386, 14681455, 25901680, 26684695, 30075139 and 2 more]; RPL41 (IntAct/CORUM) [PMID 14681386, 14681455, 25901680, 26684695, 30075139, 34081545 and 1 more]; RPL5 (IntAct/CORUM) [PMID 12777385, 14681386, 14681455, 25901680, 26684695, 30075139 and 2 more].
RPL9 is in a complex with RPL6 (IntAct/CORUM) [PMID 12777385, 14681386, 14681455, 25901680, 26684695, 30075139 and 2 more]; RPL7 (IntAct/CORUM) [PMID 12777385, 14681386, 14681455, 25901680, 26684695, 30075139 and 2 more]; RPL7A (IntAct/CORUM) [PMID 12777385, 14681386, 14681455, 25901680, 26684695, 30075139 and 2 more]; RPL8 (IntAct/CORUM) [PMID 12777385, 14681386, 14681455, 25901680, 26684695, 30075139 and 2 more]; RPLP0 (IntAct/CORUM) [PMID 12777385, 14681386, 14681455, 25901680, 26684695, 30075139 and 2 more]; RPLP1 (IntAct/CORUM) [PMID 12777385, 14681386, 14681455, 25901680, 26684695, 30075139 and 2 more]; RPLP2 (IntAct/CORUM) [PMID 12777385, 14681386, 14681455, 25901680, 26684695, 30075139 and 2 more]; RPS10 (CORUM) [PMID 14681386]; RPS11 (CORUM) [PMID 12777385, 14681386]; RPS12 (CORUM) [PMID 12777385, 14681386]; RPS13 (CORUM) [PMID 12777385, 14681386]; RPS14 (CORUM) [PMID 12777385, 14681386]; RPS15 (CORUM) [PMID 12777385, 14681386]; RPS15A (CORUM) [PMID 12777385, 14681386]; RPS16 (CORUM) [PMID 12777385, 14681386]; RPS17 (CORUM) [PMID 12777385, 14681386]; RPS18 (CORUM) [PMID 12777385, 14681386]; RPS19 (CORUM) [PMID 14681386]; RPS2 (CORUM) [PMID 12777385, 14681386]; RPS20 (CORUM) [PMID 14681386]; RPS21 (CORUM) [PMID 14681386]; RPS23 (CORUM) [PMID 12777385, 14681386]; RPS24 (CORUM) [PMID 12777385, 14681386]; RPS25 (CORUM) [PMID 14681386]; RPS26 (CORUM) [PMID 14681386].
RPL9 is in a complex with RPS27 (CORUM) [PMID 14681386]; RPS27A (CORUM) [PMID 14681386]; RPS28 (CORUM) [PMID 14681386]; RPS29 (CORUM) [PMID 12777385, 14681386]; RPS3 (CORUM) [PMID 14681386]; RPS3A (CORUM) [PMID 12777385, 14681386]; RPS4X (CORUM) [PMID 14681386]; RPS4Y1 (CORUM) [PMID 14681386]; RPS5 (CORUM) [PMID 14681386]; RPS6 (CORUM) [PMID 12777385, 14681386]; RPS7 (CORUM) [PMID 12777385, 14681386]; RPS8 (CORUM) [PMID 12777385, 14681386]; RPS9 (CORUM) [PMID 12777385, 14681386]; RPSA (CORUM) [PMID 14681386]; RSL1D1 (CORUM) [PMID 12777385]; SCYL2 (CORUM) [PMID 12777385]; SLC25A5 (CORUM) [PMID 12777385]; SNU13 (CORUM) [PMID 12777385]; SRP14 (CORUM) [PMID 12777385]; SRPK1 (CORUM) [PMID 12777385]; TCOF1 (CORUM) [PMID 12777385]; TOP1 (CORUM) [PMID 12777385]; TUBA1A (CORUM) [PMID 12777385]; TUBB1 (CORUM) [PMID 12777385]; TUFM (CORUM) [PMID 12777385].
RPL9 is in a complex with U2AF1 (CORUM) [PMID 12777385]; U2AF2 (CORUM) [PMID 12777385]; UBA52 (IntAct/CORUM) [PMID 14681386, 14681455, 25901680, 26684695, 30075139, 34081545 and 1 more]; YBX1 (CORUM) [PMID 12777385].